positive regulation of chemokinesis
Rattus norvegicus, Gene Ontology annotations

Any process that activates or increases the frequency, rate or extent of chemokinesis.

Identifier: GO:1904367
Synonyms: up regulation of chemokinesis; up-regulation of chemokinesis; upregulation of chemokinesis
Parent terms: is a positive regulation of response to external stimulus; is a regulation of chemokinesis
Regulates: positively regulates chemokinesis
Aspect: biological process
Evidence codes: IMP mutant phenotype

Genes annotated directly (1):
- Ptger4 (prostaglandin E receptor 4): involved in, IMP PMID:8679543
